# Oxidative Stress in Vitiligo

Organism: Homo sapiens
Source: Enrichr library Elsevier Pathway Collection
Set type: genes taking part in a curated pathway
Resource: http://www.transgene.ru/disease-pathways/

Genes (14):
- TNF (tumor necrosis factor)
- CXCL8 (C-X-C motif chemokine ligand 8)
- GNAI2 (G protein subunit alpha i2)
- TYR (tyrosinase)
- TNFRSF1A (TNF receptor superfamily member 1A)
- CXCR2 (C-X-C motif chemokine receptor 2)
- C1S (complement C1s)
- JAK1 (Janus kinase 1)
- VAV1 (vav guanine nucleotide exchange factor 1)
- SOD1 (superoxide dismutase 1)
- CXCR1 (C-X-C motif chemokine receptor 1)
- JAK2 (Janus kinase 2)
- RAC2 (Rac family small GTPase 2)
- C1R (complement C1r)
